Ventricular Dysfunction
Homo sapiens, Harmonizome dataset DisGeNET Gene-Phenotype Associations

Link: https://www.disgenet.org/browser/0/1/0/C0242698
Set type: phenotype
Association: gene-phenotype associations curated from genetic association studies
Measurement: genetic association by data aggregation from genome-wide association and other genetic association studies

Genes (85):
- ABCG5 (ATP binding cassette subfamily G member 5)
- ABCG8 (ATP binding cassette subfamily G member 8)
- ACTA2 (actin alpha 2, smooth muscle)
- ADCY5 (adenylate cyclase 5)
- ADORA1 (adenosine A1 receptor)
- ADORA2A (adenosine A2a receptor)
- ADRB1 (adrenoceptor beta 1)
- ADRB2 (adrenoceptor beta 2)
- AGT (angiotensinogen)
- ALDH2 (aldehyde dehydrogenase 2 family member)
- AMPD1 (adenosine monophosphate deaminase 1)
- APLN (apelin)
- APOB (apolipoprotein B)
- ATM (ATM serine/threonine kinase)
- ATP1A3 (ATPase Na+/K+ transporting subunit alpha 3)
- ATP2A2 (ATPase sarcoplasmic/endoplasmic reticulum Ca2+ transporting 2)
- CD34 (CD34 molecule)
- CRP (C-reactive protein)
- CSF3 (colony stimulating factor 3)
- CST3 (cystatin C)
- CTNNB1 (catenin beta 1)
- DMD (dystrophin)
- EDN1 (endothelin 1)
- ELN (elastin)
- EPHX2 (epoxide hydrolase 2)
- EYA4 (EYA transcriptional coactivator and phosphatase 4)
- FAS (Fas cell surface death receptor)
- FBN1 (fibrillin 1)
- FKRP (fukutin related protein)
- FNDC5 (fibronectin type III domain containing 5)
- FOXE3 (forkhead box E3)
- GAA (alpha glucosidase)
- IDH2 (isocitrate dehydrogenase (NADP(+)) 2)
- IGF2R (insulin like growth factor 2 receptor)
- IL6 (interleukin 6)
- INS (insulin)
- ITLN1 (intelectin 1)
- LDB3 (LIM domain binding 3)
- LDLR (low density lipoprotein receptor)
- LDLRAP1 (low density lipoprotein receptor adaptor protein 1)
- LMNA (lamin A/C)
- LOX (lysyl oxidase)
- MAT2A (methionine adenosyltransferase 2A)
- MFAP5 (microfibril associated protein 5)
- MFF (mitochondrial fission factor)
- MMP3 (matrix metallopeptidase 3)
- MT-CO1 (mitochondrially encoded cytochrome c oxidase I)
- MT-CO2 (mitochondrially encoded cytochrome c oxidase II)
- MT-CO3 (mitochondrially encoded cytochrome c oxidase III)
- MT-CYB (mitochondrially encoded cytochrome b)
- MT-ND1 (mitochondrially encoded NADH dehydrogenase 1)
- MT-ND5 (mitochondrially encoded NADH dehydrogenase 5)
- MT-ND6 (mitochondrially encoded NADH dehydrogenase 6)
- MYH11 (myosin heavy chain 11)
- MYH7 (myosin heavy chain 7)
- MYLK (myosin light chain kinase)
- NFE2L2 (NFE2 like bZIP transcription factor 2)
- NPPB (natriuretic peptide B)
- NPR2 (natriuretic peptide receptor 2)
- NR3C2 (nuclear receptor subfamily 3 group C member 2)
- PCSK9 (proprotein convertase subtilisin/kexin type 9)
- PIK3CA (phosphatidylinositol-4,5-bisphosphate 3-kinase catalytic subunit alpha)
- PLAT (plasminogen activator, tissue type)
- PLN (phospholamban)
- PLPP3 (phospholipid phosphatase 3)
- POMT1 (protein O-mannosyltransferase 1)
- POSTN (periostin)
- PRDM16 (PR/SET domain 16)
- PRKG1 (protein kinase cGMP-dependent 1)
- RAC1 (Rac family small GTPase 1)
- SDHA (succinate dehydrogenase complex flavoprotein subunit A)
- SDHAF1 (succinate dehydrogenase complex assembly factor 1)
- SDHB (succinate dehydrogenase complex iron sulfur subunit B)
- SDHD (succinate dehydrogenase complex subunit D)
- SMAD3 (SMAD family member 3)
- SOD2 (superoxide dismutase 2)
- TGFB2 (transforming growth factor beta 2)
- TGFB3 (transforming growth factor beta 3)
- TGFBR1 (transforming growth factor beta receptor 1)
- TGFBR2 (transforming growth factor beta receptor 2)
- TLR4 (toll like receptor 4)
- TNF (tumor necrosis factor)
- TNNT2 (troponin T2, cardiac type)
- TOP3A (DNA topoisomerase III alpha)
- VDAC1 (voltage dependent anion channel 1)
